Organism: Candida albicans SC5314
Source: Candida Genome Database phenotype annotations

Genes whose perturbation gives this phenotype (2):
- CHO1 (CDP-diacylglycerol-serine O-phosphatidyltransferase): null, homozygous diploid, classical genetics PMID:20132453
- PSD2 (phosphatidylserine decarboxylase 2): null, homozygous diploid, classical genetics PMID:20132453

Phenotype: resistance to chemicals: increased (paraquat)
Parent terms: is a resistance to chemicals: increased
